TFAP4 (transcription factor AP-4)
Homo sapiens, TransmiR v3, ChIP-seq

Level 1: binding at a predicted promoter (398):
hsa-mir-567, hsa-mir-5702, hsa-mir-5707, hsa-mir-129-2, hsa-mir-3142, hsa-mir-12121, hsa-mir-4717, hsa-mir-551a, hsa-mir-10400, hsa-mir-548at, hsa-mir-6805, hsa-mir-1184-3, hsa-mir-4530, hsa-mir-6083, hsa-mir-1293, hsa-mir-4266, hsa-mir-6730, hsa-mir-4737, hsa-mir-10401, hsa-mir-12128, hsa-mir-4439, hsa-mir-1184-1, hsa-mir-11400, hsa-mir-4795, hsa-mir-3927,
hsa-mir-4746, hsa-mir-6736, hsa-mir-198, hsa-mir-6771, hsa-mir-3913-2, hsa-mir-3155a, hsa-mir-141, hsa-mir-378d-2, hsa-mir-4267, hsa-mir-12136, hsa-mir-12118, hsa-mir-4768, hsa-mir-6755, hsa-mir-6072, hsa-mir-5190, hsa-mir-10392, hsa-mir-3180-5, hsa-mir-10393, hsa-mir-10525, hsa-mir-4758, hsa-mir-4669, hsa-mir-3915, hsa-mir-1296, hsa-mir-1302-3, hsa-mir-6757,
hsa-mir-661, hsa-mir-3195, hsa-mir-4708, hsa-mir-203b, hsa-mir-1225, hsa-mir-296, hsa-mir-146b, hsa-mir-5191, hsa-mir-4740, hsa-mir-4796, hsa-mir-6813, hsa-mir-5002, hsa-mir-3190, hsa-mir-4696, hsa-mir-551b, hsa-mir-3913-1, hsa-mir-4751, hsa-mir-548f-5, hsa-mir-4695, hsa-mir-4706, hsa-mir-657, hsa-mir-6829, hsa-let-7d, hsa-mir-4538, hsa-mir-6859-2,
hsa-mir-3179-3, hsa-mir-4520-2, hsa-mir-6772, hsa-mir-6073, hsa-mir-612, hsa-mir-10396a, hsa-mir-3605, hsa-mir-1972-1, hsa-mir-4672, hsa-mir-548o, hsa-mir-3652, hsa-mir-4638, hsa-mir-7112, hsa-mir-12119, hsa-mir-760, hsa-mir-3143, hsa-mir-8075, hsa-mir-3179-2, hsa-mir-125b-1, hsa-mir-23a, hsa-mir-4729, hsa-mir-3155b, hsa-mir-6814, hsa-mir-1537, hsa-mir-12124,
hsa-mir-2054, hsa-mir-181c, hsa-mir-3688-2, hsa-mir-5004, hsa-mir-548v, hsa-mir-3649, hsa-mir-1234, hsa-mir-486-1, hsa-mir-606, hsa-mir-4309, hsa-mir-3174, hsa-mir-7855, hsa-mir-6529, hsa-mir-671, hsa-mir-3135a, hsa-mir-3202-2, hsa-mir-3609, hsa-mir-3686, hsa-mir-146a, hsa-mir-6780a, hsa-mir-3941, hsa-mir-873, hsa-mir-561, hsa-mir-5787, hsa-mir-7155,
hsa-mir-6796, hsa-mir-6737, hsa-mir-1271, hsa-mir-181d, hsa-mir-3648-2, hsa-mir-3666, hsa-mir-7845, hsa-mir-1199, hsa-mir-3610, hsa-mir-7973-1, hsa-mir-6784, hsa-mir-675, hsa-mir-876, hsa-mir-4466, hsa-mir-3137, hsa-mir-6833, hsa-mir-320e, hsa-mir-9-2, hsa-mir-27a, hsa-mir-6777, hsa-mir-1302-5, hsa-mir-4801, hsa-mir-4731, hsa-mir-4710, hsa-mir-1302-2,
hsa-mir-6811, hsa-mir-132, hsa-mir-6744, hsa-mir-4525, hsa-mir-12114, hsa-mir-1250, hsa-mir-4736, hsa-mir-4793, hsa-mir-4802, hsa-mir-8073, hsa-mir-548ac, hsa-mir-10526, hsa-mir-10399, hsa-mir-151a, hsa-mir-6842, hsa-mir-4507, hsa-mir-10398, hsa-mir-3661, hsa-mir-12127, hsa-mir-4656, hsa-mir-3619, hsa-mir-11399, hsa-mir-4505, hsa-mir-4514, hsa-mir-4322,
hsa-mir-342, hsa-mir-100, hsa-mir-885, hsa-mir-3150b, hsa-mir-6089-1, hsa-mir-4526, hsa-mir-3145, hsa-mir-3921, hsa-mir-4488, hsa-mir-651, hsa-mir-568, hsa-mir-9899, hsa-mir-4256, hsa-mir-1207, hsa-mir-4521, hsa-mir-7706, hsa-mir-2861, hsa-mir-4425, hsa-mir-3919, hsa-mir-1301, hsa-mir-4444-2, hsa-mir-325, hsa-mir-4433b, hsa-mir-330, hsa-mir-5087,
hsa-mir-7-2, hsa-mir-548ad, hsa-mir-12132, hsa-mir-4733, hsa-mir-4785, hsa-mir-3678, hsa-mir-5194, hsa-mir-670, hsa-mir-2277, hsa-mir-6754, hsa-mir-6826, hsa-mir-4503, hsa-mir-718, hsa-mir-4668, hsa-mir-629, hsa-mir-4418, hsa-mir-212, hsa-mir-6857, hsa-mir-623, hsa-mir-4537, hsa-mir-6084, hsa-mir-5692c-2, hsa-mir-23b, hsa-mir-6511a-2, hsa-mir-181a-2,
hsa-mir-181b-2, hsa-mir-12125, hsa-mir-548h-2, hsa-mir-583, hsa-mir-5010, hsa-mir-4674, hsa-mir-6731, hsa-mir-1224, hsa-mir-4754, hsa-mir-130a, hsa-mir-6510, hsa-mir-4269, hsa-mir-4678, hsa-mir-139, hsa-mir-4486, hsa-mir-1976, hsa-mir-4516, hsa-mir-4536-2, hsa-mir-6871, hsa-mir-6501, hsa-mir-4784, hsa-mir-298, hsa-mir-3180-1, hsa-mir-6787, hsa-mir-320b-1,
hsa-mir-4306, hsa-mir-563, hsa-mir-4804, hsa-mir-6716, hsa-mir-3692, hsa-mir-6724-1, hsa-mir-4734, hsa-mir-3139, hsa-mir-24-1, hsa-mir-3180-4, hsa-mir-4531, hsa-mir-3648-1, hsa-mir-7152, hsa-mir-6872, hsa-mir-6724-3, hsa-mir-4536-1, hsa-mir-3622a, hsa-mir-4478, hsa-mir-3188, hsa-mir-3942, hsa-mir-9851, hsa-mir-548u, hsa-mir-5580, hsa-mir-5704, hsa-mir-6077,
hsa-mir-8059, hsa-mir-9986, hsa-mir-5698, hsa-mir-1538, hsa-mir-4794, hsa-mir-603, hsa-mir-3124, hsa-mir-4260, hsa-mir-340, hsa-mir-4701, hsa-mir-6081, hsa-mir-564, hsa-mir-6753, hsa-mir-1302-10, hsa-mir-5571, hsa-mir-620, hsa-mir-10394, hsa-mir-1200, hsa-mir-1206, hsa-mir-4429, hsa-mir-5700, hsa-mir-29b-2, hsa-mir-4728, hsa-mir-4287, hsa-mir-3940,
hsa-mir-197, hsa-mir-639, hsa-mir-6508, hsa-mir-6883, hsa-mir-3945, hsa-mir-6875, hsa-mir-6868, hsa-mir-1305, hsa-mir-128-1, hsa-mir-5696, hsa-mir-1913, hsa-mir-3180-3, hsa-mir-384, hsa-mir-6745, hsa-mir-10523, hsa-mir-548t, hsa-mir-549a, hsa-mir-9898, hsa-mir-3180-2, hsa-mir-103a-2, hsa-mir-7978, hsa-mir-711, hsa-mir-3148, hsa-mir-218-1, hsa-mir-4518,
hsa-mir-4539, hsa-mir-4658, hsa-mir-29c, hsa-mir-3960, hsa-mir-4447, hsa-mir-3976, hsa-mir-548b, hsa-mir-1284, hsa-mir-4757, hsa-mir-5684, hsa-mir-6863, hsa-mir-569, hsa-mir-1233-1, hsa-mir-423, hsa-mir-338, hsa-mir-1179, hsa-mir-11401, hsa-mir-3200, hsa-mir-1205, hsa-mir-4649, hsa-mir-5088, hsa-mir-4667, hsa-mir-4797, hsa-mir-7-3, hsa-mir-4437,
hsa-mir-1184-2, hsa-mir-195, hsa-mir-27b, hsa-mir-548f-3, hsa-mir-8054, hsa-mir-3117, hsa-mir-4767, hsa-mir-5589, hsa-mir-4799, hsa-mir-8076, hsa-mir-6132, hsa-mir-1285-2, hsa-let-7f-1, hsa-mir-6080, hsa-mir-497, hsa-mir-6769b, hsa-mir-3134, hsa-mir-24-2, hsa-mir-6867, hsa-mir-4783, hsa-mir-6076, hsa-mir-625, hsa-let-7a-2, hsa-mir-3178, hsa-mir-3183,
hsa-mir-4420, hsa-mir-26b, hsa-mir-3529, hsa-mir-7515, hsa-mir-4648, hsa-mir-4469, hsa-mir-200c, hsa-mir-196a-2, hsa-mir-6513, hsa-mir-33b, hsa-mir-5093, hsa-mir-4660, hsa-mir-3197, hsa-mir-4522, hsa-mir-4761, hsa-mir-4671, hsa-mir-4479, hsa-mir-4489, hsa-let-7a-1, hsa-mir-2115, hsa-mir-378h, hsa-mir-6770-2, hsa-mir-1290

Level 2: binding at a promoter supported by high-throughput data (553):
hsa-mir-608 hsa-mir-6827 hsa-mir-7844 hsa-mir-5706 hsa-mir-4511 hsa-mir-16-1 hsa-mir-6726 hsa-mir-6749 hsa-mir-194-2 hsa-mir-5585 hsa-mir-6832 hsa-mir-6124 hsa-mir-6858 hsa-mir-3179-4 hsa-mir-4470 hsa-mir-5687 hsa-mir-4515 hsa-mir-484 hsa-mir-6849 hsa-mir-1273h hsa-mir-4534 hsa-mir-19b-1 hsa-mir-3127 hsa-mir-6864 hsa-mir-4639
hsa-mir-3140 hsa-mir-1292 hsa-mir-548a-3 hsa-mir-4258 hsa-mir-937 hsa-mir-30e hsa-mir-3199-2 hsa-mir-5008 hsa-mir-3121 hsa-mir-6886 hsa-mir-6516 hsa-mir-4755 hsa-mir-548bb hsa-mir-3192 hsa-mir-6824 hsa-mir-3939 hsa-mir-15b hsa-mir-3680-1 hsa-mir-106b hsa-mir-6758 hsa-mir-4458 hsa-mir-4741 hsa-mir-590 hsa-mir-4730 hsa-mir-6888
hsa-mir-4533 hsa-mir-1915 hsa-mir-4688 hsa-mir-6781 hsa-mir-101-2 hsa-mir-6514 hsa-mir-615 hsa-mir-6854 hsa-mir-4474 hsa-mir-499a hsa-mir-5695 hsa-mir-320a hsa-mir-365b hsa-mir-548f-1 hsa-mir-6779 hsa-mir-941-1 hsa-mir-6850 hsa-mir-92a-1 hsa-mir-4742 hsa-mir-4707 hsa-mir-502 hsa-mir-1253 hsa-mir-544b hsa-mir-4771-2 hsa-mir-98
hsa-mir-619 hsa-mir-6809 hsa-mir-6847 hsa-mir-3130-2 hsa-mir-153-2 hsa-mir-6719 hsa-mir-7108 hsa-mir-632 hsa-mir-375 hsa-mir-3146 hsa-mir-4725 hsa-mir-3677 hsa-mir-148b hsa-mir-3202-1 hsa-mir-628 hsa-mir-15a hsa-mir-92b hsa-mir-640 hsa-mir-6885 hsa-mir-4517 hsa-mir-210 hsa-mir-6759 hsa-mir-548d-1 hsa-mir-4473 hsa-mir-6769a
hsa-mir-1302-11 hsa-mir-630 hsa-mir-626 hsa-mir-548al hsa-mir-455 hsa-mir-1914 hsa-mir-2110 hsa-mir-548aw hsa-mir-320b-2 hsa-mir-4745 hsa-mir-591 hsa-mir-5587 hsa-mir-6747 hsa-mir-613 hsa-mir-6717 hsa-mir-4748 hsa-mir-6825 hsa-mir-6512 hsa-mir-93 hsa-mir-5000 hsa-mir-556 hsa-mir-192 hsa-mir-1229 hsa-mir-3944 hsa-mir-1286
hsa-mir-4637 hsa-mir-6869 hsa-mir-4779 hsa-mir-8072 hsa-mir-3176 hsa-mir-6870 hsa-mir-6505 hsa-mir-6836 hsa-mir-3116-1 hsa-mir-203a hsa-mir-31 hsa-let-7f-2 hsa-mir-449a hsa-mir-1244-1 hsa-mir-5009 hsa-mir-3158-1 hsa-mir-3162 hsa-mir-16-2 hsa-mir-548aq hsa-mir-558 hsa-mir-130b hsa-mir-6776 hsa-mir-33a hsa-mir-676 hsa-mir-611
hsa-mir-616 hsa-mir-581 hsa-mir-6770-1 hsa-mir-6873 hsa-mir-5582 hsa-mir-339 hsa-mir-887 hsa-mir-554 hsa-mir-6734 hsa-mir-4436b-1 hsa-mir-646 hsa-mir-5090 hsa-mir-6852 hsa-mir-301a hsa-mir-607 hsa-mir-6861 hsa-mir-8055 hsa-mir-8064 hsa-mir-3656 hsa-mir-1285-1 hsa-mir-3909 hsa-mir-6739 hsa-mir-5047 hsa-mir-2116 hsa-mir-4781
hsa-mir-1909 hsa-mir-1204 hsa-mir-345 hsa-mir-6511b-2 hsa-mir-183 hsa-mir-1254-1 hsa-mir-4673 hsa-mir-1178 hsa-mir-6743 hsa-mir-3181 hsa-mir-6721 hsa-mir-3653 hsa-mir-1231 hsa-mir-4519 hsa-mir-301b hsa-mir-5089 hsa-mir-4775 hsa-mir-4647 hsa-let-7g hsa-mir-548e hsa-mir-6133 hsa-mir-149 hsa-mir-425 hsa-mir-624 hsa-mir-208b
hsa-mir-3613 hsa-let-7b hsa-mir-7114 hsa-mir-3122 hsa-mir-429 hsa-mir-6790 hsa-mir-3115 hsa-mir-4655 hsa-mir-548s hsa-mir-5001 hsa-mir-5697 hsa-mir-3179-1 hsa-mir-500a hsa-mir-1539 hsa-mir-18a hsa-mir-4441 hsa-mir-921 hsa-mir-5096 hsa-mir-30d hsa-mir-6793 hsa-mir-943 hsa-mir-449b hsa-mir-8082 hsa-mir-3133 hsa-mir-6792
hsa-mir-4448 hsa-mir-6843 hsa-mir-182 hsa-mir-5193 hsa-mir-29b-1 hsa-mir-3646 hsa-mir-644a hsa-mir-6732 hsa-mir-664b hsa-mir-4482 hsa-mir-765 hsa-mir-6780b hsa-mir-6851 hsa-mir-30c-1 hsa-mir-4512 hsa-mir-6515 hsa-mir-6862-1 hsa-mir-636 hsa-mir-562 hsa-mir-6511b-1 hsa-mir-6884 hsa-mir-193a hsa-mir-6767 hsa-mir-6807 hsa-mir-1248
hsa-mir-1183 hsa-mir-6783 hsa-mir-6751 hsa-mir-3198-2 hsa-mir-6766 hsa-mir-4326 hsa-mir-580 hsa-mir-6506 hsa-mir-6797 hsa-mir-6511a-1 hsa-mir-26a-2 hsa-mir-32 hsa-mir-2909 hsa-mir-4467 hsa-mir-3657 hsa-mir-4654 hsa-mir-6799 hsa-mir-6761 hsa-mir-6773 hsa-mir-3165 hsa-mir-140 hsa-mir-548o-2 hsa-mir-7161 hsa-mir-3153 hsa-mir-4485
hsa-mir-579 hsa-mir-4453 hsa-mir-3607 hsa-mir-3916 hsa-mir-6125 hsa-mir-647 hsa-mir-6835 hsa-mir-6893 hsa-mir-6834 hsa-mir-6819 hsa-mir-5692b hsa-mir-125b-2 hsa-mir-4774 hsa-mir-362 hsa-mir-548c hsa-mir-761 hsa-mir-223 hsa-mir-637 hsa-mir-1268b hsa-mir-6750 hsa-mir-6831 hsa-mir-922 hsa-mir-2467 hsa-mir-6785 hsa-mir-548k
hsa-mir-4726 hsa-mir-21 hsa-mir-6859-1 hsa-mir-6820 hsa-mir-6853 hsa-mir-8077 hsa-mir-638 hsa-mir-6804 hsa-mir-1825 hsa-let-7c hsa-mir-1908 hsa-mir-1255a hsa-mir-7843 hsa-mir-6775 hsa-mir-7705 hsa-mir-25 hsa-mir-6837 hsa-mir-4263 hsa-mir-4644 hsa-mir-4709 hsa-mir-659 hsa-mir-6876 hsa-mir-582 hsa-mir-1181 hsa-mir-7109
hsa-mir-491 hsa-mir-6735 hsa-mir-454 hsa-mir-744 hsa-mir-4523 hsa-mir-6070 hsa-mir-3120 hsa-mir-4646 hsa-mir-4449 hsa-mir-6810 hsa-mir-3177 hsa-mir-6821 hsa-mir-4659a hsa-mir-200b hsa-mir-7847 hsa-mir-6878 hsa-mir-138-1 hsa-mir-1307 hsa-mir-4640 hsa-mir-1302-4 hsa-mir-3621 hsa-mir-664a hsa-mir-574 hsa-mir-1322 hsa-mir-3128
hsa-mir-3654 hsa-mir-5092 hsa-mir-4434 hsa-mir-3144 hsa-mir-6865 hsa-mir-6839 hsa-mir-191 hsa-mir-8066 hsa-mir-6848 hsa-mir-1303 hsa-mir-769 hsa-mir-200a hsa-mir-324 hsa-mir-4440 hsa-mir-6862-2 hsa-mir-6882 hsa-mir-941-2 hsa-mir-3163 hsa-mir-4690 hsa-mir-939 hsa-mir-933 hsa-mir-877 hsa-mir-7111 hsa-mir-4323 hsa-mir-500b
hsa-mir-6509 hsa-mir-30b hsa-mir-7150 hsa-mir-4320 hsa-mir-4459 hsa-mir-548n hsa-mir-6855 hsa-mir-4723 hsa-mir-3922 hsa-mir-6786 hsa-mir-6802 hsa-mir-4720 hsa-mir-614 hsa-mir-6889 hsa-mir-3157 hsa-mir-4315-2 hsa-mir-1281 hsa-mir-96 hsa-mir-588 hsa-mir-6846 hsa-mir-4687 hsa-mir-600 hsa-mir-593 hsa-mir-550a-2 hsa-mir-4292
hsa-mir-3662 hsa-mir-941-3 hsa-mir-3917 hsa-mir-4750 hsa-mir-589 hsa-mir-4664 hsa-mir-5187 hsa-mir-550a-1 hsa-mir-6816 hsa-mir-1277 hsa-mir-5006 hsa-mir-1273c hsa-mir-595 hsa-mir-7974 hsa-mir-6892 hsa-mir-762 hsa-mir-6727 hsa-mir-6752 hsa-mir-3189 hsa-mir-29a hsa-mir-940 hsa-mir-4651 hsa-mir-99a hsa-mir-449c hsa-mir-4763
hsa-mir-941-4 hsa-mir-532 hsa-mir-5690 hsa-mir-598 hsa-mir-621 hsa-mir-6798 hsa-mir-103a-1 hsa-mir-1237 hsa-mir-4663 hsa-mir-3132 hsa-mir-6874 hsa-mir-658 hsa-let-7a-3 hsa-mir-1243 hsa-mir-601 hsa-mir-6823 hsa-mir-938 hsa-mir-4506 hsa-mir-3651 hsa-mir-566 hsa-mir-6770-3 hsa-mir-4744 hsa-mir-941-5 hsa-mir-1289-1 hsa-mir-150
hsa-mir-6844 hsa-mir-22 hsa-mir-559 hsa-mir-6803 hsa-mir-1304 hsa-mir-7110 hsa-mir-6887 hsa-mir-4677 hsa-mir-7703 hsa-mir-17 hsa-mir-3138 hsa-mir-548ar hsa-mir-584 hsa-mir-1278 hsa-mir-1343 hsa-mir-501 hsa-mir-148a hsa-mir-1236 hsa-mir-4782 hsa-mir-6729 hsa-mir-7107 hsa-mir-4315-1 hsa-mir-3125 hsa-mir-5094 hsa-mir-3064
hsa-mir-1287 hsa-mir-604 hsa-mir-548ag-2 hsa-mir-4721 hsa-mir-548p hsa-mir-6859-3 hsa-mir-326 hsa-mir-550a-3 hsa-mir-188 hsa-mir-7851 hsa-mir-3193 hsa-mir-1226 hsa-mir-20a hsa-mir-6830 hsa-mir-4738 hsa-mir-4257 hsa-mir-586 hsa-mir-578 hsa-mir-5091 hsa-mir-4500 hsa-mir-19a hsa-mir-4657 hsa-mir-6806 hsa-mir-4765 hsa-mir-6856
hsa-mir-6741 hsa-mir-4762 hsa-mir-4999 hsa-mir-635 hsa-mir-3684 hsa-mir-5682 hsa-mir-3129 hsa-mir-4451 hsa-mir-3173 hsa-mir-3150a hsa-mir-8086 hsa-mir-6791 hsa-mir-1289-2 hsa-mir-4753 hsa-mir-1227 hsa-mir-6728 hsa-mir-4666a hsa-mir-6800 hsa-mir-6818 hsa-mir-1282 hsa-mir-1180 hsa-mir-4633 hsa-mir-5591 hsa-mir-4749 hsa-mir-6789
hsa-mir-4457 hsa-mir-660 hsa-mir-3935 hsa-mir-3170 hsa-mir-3136 hsa-mir-3936 hsa-mir-6840 hsa-mir-7976 hsa-mir-6768 hsa-mir-1238 hsa-mir-6879 hsa-mir-95 hsa-mir-6748 hsa-mir-6746 hsa-mir-6733 hsa-mir-4747 hsa-mir-4438 hsa-mir-5003 hsa-mir-378g hsa-mir-3680-2 hsa-mir-6838 hsa-mir-2278 hsa-mir-4727 hsa-mir-1255b-2 hsa-mir-6762
hsa-mir-4444-1 hsa-mir-8085 hsa-mir-4642
